# poly(A) binding

Organism: Xenopus laevis
Source: Gene Ontology annotations
Aspect: molecular function
Evidence codes: IDA direct assay; IEA electronic annotation; ISS sequence or structural similarity

Binding to a sequence of adenylyl residues in an RNA molecule, such as the poly(A) tail, a sequence of adenylyl residues at the 3' end of eukaryotic mRNA.

Genes annotated directly (6):
- pabpc1.S (poly(A) binding protein, cytoplasmic 1 S homeolog): enables, IDA PMID:12489691; IDA PMID:1280105; IDA PMID:2209558
- pabpc1l.S (poly(A) binding protein, cytoplasmic 1-like S homeolog): enables, IDA PMID:12489691
- pabpn1l.L (poly(A) binding protein, nuclear 1-like (cytoplasmic) L homeolog): enables, IDA PMID:15083517; IDA PMID:15380618
- pabpn1l.S (poly(A) binding protein, nuclear 1-like (cytoplasmic) S homeolog): enables, IDA PMID:15083517
- zc3h14.L (zinc finger CCCH-type containing 14 L homeolog): enables, IEA
- zc3h14.S (zinc finger CCCH-type containing 14 S homeolog): enables, IEA; ISS

Genes annotated directly: enables, ISS (5):
ddx1.L, pabpc1.L, pabpc1l.L, pabpn1.L, pabpn1.S

Identifier: GO:0008143
Synonyms: poly(A) binding, within an RNA molecule; poly(rA) binding; poly-A binding; polyadenylate binding
Parent terms: is a poly-purine tract binding
